Organism: Rattus norvegicus
Source: Gene Ontology annotations
Aspect: cellular component
Evidence codes: IDA direct assay

Genes annotated directly (1):
- Shc1 (SHC adaptor protein 1): part of, IDA PMID:7513704

GO term: Shc-EGFR complex
A protein complex that contains the epidermal growth factor receptor (EGFR) and the adaptor protein Shc, and is involved in linking EGFR activation to the p21-Ras pathway.
Identifier: GO:0070435
Parent terms: is a plasma membrane protein complex
